# Pituitary cancer

Organism: Homo sapiens
Source: Enrichr library Rare Diseases AutoRIF Gene Lists
Set type: genes associated with a disease
Resource: https://amp.pharm.mssm.edu/geneshot/

Genes (106):
- ADA (adenosine deaminase)
- ADCYAP1 (adenylate cyclase activating polypeptide 1)
- AHR (aryl hydrocarbon receptor)
- AIP (AHR interacting HSP90 co-chaperone)
- APC (APC regulator of Wnt signaling pathway)
- ARC (activity regulated cytoskeleton associated protein)
- AVP (arginine vasopressin)
- BAX (BCL2 associated X, apoptosis regulator)
- BCR (BCR activator of RhoGEF and GTPase)
- BIRC5 (baculoviral IAP repeat containing 5)
- BRAF (B-Raf proto-oncogene, serine/threonine kinase)
- CASP3 (caspase 3)
- CCNB1 (cyclin B1)
- CCND1 (cyclin D1)
- CD34 (CD34 molecule)
- CD4 (CD4 molecule)
- CD44 (CD44 molecule (IN blood group))
- CDK4 (cyclin dependent kinase 4)
- CDKN1A (cyclin dependent kinase inhibitor 1A)
- CDKN1B (cyclin dependent kinase inhibitor 1B)
- CDKN2A (cyclin dependent kinase inhibitor 2A)
- CRH (corticotropin releasing hormone)
- CRP (C-reactive protein)
- CTLA4 (cytotoxic T-lymphocyte associated protein 4)
- CTNNB1 (catenin beta 1)
- CYP19A1 (cytochrome P450 family 19 subfamily A member 1)
- DICER1 (dicer 1, ribonuclease III)
- DRD2 (dopamine receptor D2)
- DST (dystonin)
- E2F1 (E2F transcription factor 1)
- EGF (epidermal growth factor)
- EGFR (epidermal growth factor receptor)
- ERBB2 (erb-b2 receptor tyrosine kinase 2)
- FAU (FAU ubiquitin like and ribosomal protein S30 fusion)
- FGF2 (fibroblast growth factor 2)
- FGFR4 (fibroblast growth factor receptor 4)
- GAL (galanin and GMAP prepropeptide)
- GAN (gigaxonin)
- GFAP (glial fibrillary acidic protein)
- GHR (growth hormone receptor)
- GHRH (growth hormone releasing hormone)
- GK (glycerol kinase)
- GNAS (GNAS complex locus)
- GNRHR (gonadotropin releasing hormone receptor)
- GPR101 (G protein-coupled receptor 101)
- HIF1A (hypoxia inducible factor 1 subunit alpha)
- HMGA2 (high mobility group AT-hook 2)
- HP (haptoglobin)
- IGF1 (insulin like growth factor 1)
- IL6 (interleukin 6)
- KISS1 (KiSS-1 metastasis suppressor)
- KIT (KIT proto-oncogene, receptor tyrosine kinase)
- KY (kyphoscoliosis peptidase)
- LGALS3 (galectin 3)
- MARCO (macrophage receptor with collagenous structure)
- MC1R (melanocortin 1 receptor)
- MEN1 (menin 1)
- MGMT (O-6-methylguanine-DNA methyltransferase)
- MIA (MIA SH3 domain containing)
- MKI67 (marker of proliferation Ki-67)
- MMP9 (matrix metallopeptidase 9)
- MPG (N-methylpurine DNA glycosylase)
- MSC (musculin)
- MTOR (mechanistic target of rapamycin kinase)
- MYC (MYC proto-oncogene, bHLH transcription factor)
- NODAL (nodal growth differentiation factor)
- NSF (N-ethylmaleimide sensitive factor, vesicle fusing ATPase)
- PCNA (proliferating cell nuclear antigen)
- POLE (DNA polymerase epsilon, catalytic subunit)
- POMC (proopiomelanocortin)
- POU1F1 (POU class 1 homeobox 1)
- PRKAR1A (protein kinase cAMP-dependent type I regulatory subunit alpha)
- PRL (prolactin)
- PRLR (prolactin receptor)
- PTEN (phosphatase and tensin homolog)
- PTTG1 (PTTG1 regulator of sister chromatid separation, securin)
- PTTG1IP (PTTG1 interacting protein)
- RB1 (RB transcriptional corepressor 1)
- REN (renin)
- RET (ret proto-oncogene)
- RHO (rhodopsin)
- SDHA (succinate dehydrogenase complex flavoprotein subunit A)
- SDHB (succinate dehydrogenase complex iron sulfur subunit B)
- SDHD (succinate dehydrogenase complex subunit D)
- SHBG (sex hormone binding globulin)
- SMAD3 (SMAD family member 3)
- SOX2 (SRY-box transcription factor 2)
- SP1 (Sp1 transcription factor)
- SRC (SRC proto-oncogene, non-receptor tyrosine kinase)
- SRI (sorcin)
- SST (somatostatin)
- SSTR1 (somatostatin receptor 1)
- SSTR2 (somatostatin receptor 2)
- SSTR3 (somatostatin receptor 3)
- SSTR5 (somatostatin receptor 5)
- STAT3 (signal transducer and activator of transcription 3)
- TG (thyroglobulin)
- TGFB1 (transforming growth factor beta 1)
- TNF (tumor necrosis factor)
- TP53 (tumor protein p53)
- TRH (thyrotropin releasing hormone)
- TYR (tyrosinase)
- USP8 (ubiquitin specific peptidase 8)
- VEGFA (vascular endothelial growth factor A)
- VHL (von Hippel-Lindau tumor suppressor)
- VIP (vasoactive intestinal peptide)
